Organism: Homo sapiens
Source: ChEA3 tissue library, liver
Content: genes co-expressed with the factor in samples of this tissue

Co-expressed genes (300):
OR4A19P, OR5T3, UBDP1, OR51D1, AE000660.21, OR10R1P, CH17-223I5.1, RP11-483E23.9, RP11-154D9.1, MYCLP2, FMO11P, DUX4L18, KRTAP13-1, AC062022.1, GRXCR1, AGGF1P4, SPATA31E2P, MTCYBP17, HCFC2P1, PRR20C, VN1R4, RP11-32B5.5, PGBD4P4, RP11-358N4.5, BECN1P2,
IGLV3-7, RP11-61D1.3, GS1-115M3.4, RP11-633G11.1, RP11-436P7.2, BX072566.1, RP11-510P12.1, RPA2P1, RABEPKP1, ZNF705G, RESP18, GARIN3, SLC17A6, RP11-317O24.3, RP11-468N14.12, XXBAC-BPG13B8.11, DEFB104B, OR4G1P, OR2J2, RP11-90K18.1, AC144838.2, RP4-551E13.2, MTND1P31, PHB2P1, PRR20A,
PRR20B, PRR20D, PRR20E, OR4A15, OR10U1P, RP11-140I16.2, OR10T2, SUN5, IGKV3OR2-5, OR4F15, OR5M13P, OR5D16, OR8J2, AC091813.2, RP11-89M20.1, RP11-566F5.2, ZNF72BP, ZNF519P3, EXOSC3P2, RP11-317P15.6, PHB1P17, OR6K5P, DDX18P6, UBFD1P1, OR5M1,
OR8K5, PPP1R26P4, OR5D17P, RBPJP7, SERPINA15P, KRTAP4-2, RP11-118M12.1, TMCO5A, MAGEA13P, IGHV3-57, REXO1L6P, RP5-905H7.6, RP4-552O12.1, HSFY1P1, CTD-3233P19.7, DEFA11P, DUX4L26, RP1-215K18.4, DUX4L45, FAM47B, BSNDP1, CST13P, FAM90A6P, BRD7P6, GS1-54N10.1,
KRTAP24-1, RP11-232D9.4, XXYAC-YR12DB5.1, CH507-9B2.2, UBQLN1P1, RP11-111A24.1, OR10G5P, DUX4L34, RAC1P1, RP11-50O21.1, OR5AP1P, OR5L1, GS1-466O4.5, OR1E1, MTND6P14, OR5W1P, SLC20A1P1, FRG2DP, IGHVII-49-1, DUXAP3, RP11-191H23.1, OR4K17, RP11-432M8.5, PGBD4P5, RP11-205M3.1,
AC073464.6, LPCAT2BP, OR4A9P, MTCYBP8, RP11-638D14.1, OR51S1, CH507-254M2.6, RP11-659P15.2, DUX4L17, RPL32P35, RP11-267C16.2, RP11-379K17.2, RP11-326L9.2, OR14C36, OR5AQ1P, IRX1P1, OR10C1, RAB28P1, AC079355.1, DPP3P1, OPN1MW, OR4C16, RP11-684B20.1, RP11-291O7.1, GNG10P1,
ELL2P3, CT476828.21, CT476828.5, RP11-1109M24.15, NOBOX, RP11-378I6.3, RP11-1E11.2, DUX4L19, ACTR3BP5, AC171558.1, USP17L22, EIF5P2, OR4H6P, RP11-287F9.1, ROCK1P1, MTHFD2P4, AC009091.1, RP11-856M7.8, OR9G4, RP11-249L12.1, OR8G1, OR51A7, OR7K1P, RP11-1396O13.13, GAPDHP50,
RP11-651H2.1, OR6K2, OR2AD1P, RP11-497J7.4, CTD-2022H16.1, HMGB3P26, AC009299.4, OR4A4P, RP11-572H4.1, RP11-321E2.2, KRTAP4-8, PABPC1P8, NDUFA5P9, RP11-166J5.1, OR51A2, ADGRG4, RP11-111A24.2, AP000949.1, OR4T1P, RP5-925F19.1, RP11-19H6.1, RBM22P1, DDX6P1, KRTAP3-3, SYCE3,
ATP2B3, RP4-736I12.1, RCBTB2P1, AC103563.6, RP11-736K12.1, OR2Q1P, LRRC30, OR5H4P, AC104698.2, FOXN3P1, RP11-810K23.9, ALDH7A1P3, RP11-574M7.1, IFNA7, OR52L1, OR11J2P, ZNF804B, OR7C2, RPS7P9, CTA-369K23.1, CT476828.20, OR10J2P, RP11-420O16.2, CTD-2355J17.2, RP11-1324A7.2,
RP11-589F4.2, OR2T1, RP11-432M8.14, AGBL1, RP1-203C2.4, MTND2P25, CT47A7, RP11-528A4.3, CDC27P3, MIPEPP2, RP11-265D19.7, GAPDHP26, RP11-26C10.1, TRIM77, KIF2B, GARS1P1, OR2P1P, AC008746.10, RP11-136B18.1, CTD-2501O3.2, SPAG11A, GPN3P1, MTCO1P23, THRAP3P1, RP11-290L1.6,
RP11-395E19.4, NEUROD4, CH17-60O17.6, OR51P1P, PRPF38AP1, OR5T1, RBM11P1, CCL23, CTD-2533K21.3, OR9A2, FAM135B, RP11-107P7.6, RP11-143E21.1, NF1P4, RP11-752P2.1, COX6A2, OR10AA1P, RP1-276J11.2, RP13-34L8.8, RP11-1072N2.4, BMS1P19, AC019185.3, SLC25A6P6, AE000660.4, RP11-169E6.3,
CTD-2651C21.3, RP4-655L22.5, SHD, MRGPRG, SPMIP6, KRTAP13-4, RP11-157E21.3, CDC27P1, CTD-2555K7.3, OR5BN1P, RP11-1315F8.2, OR2AM1P, RP11-294C11.7, TCP11X3P, GAPDHP56, CXXC1P1, RP11-322A17.3, ATG3P1, RP4-560B9.5, PDCL3P1, FAM90A28P, USP17L11, RP11-411B6.6, RP1-274L7.3, STMN4

Transcription factor: CPXCR1 (CPX chromosome region candidate 1)
